Gene set: German syndrome
Species: Homo sapiens
Database: Enrichr library Rare Diseases AutoRIF ARCHS4 Predictions
Set type: genes associated with a disease
Resource: https://amp.pharm.mssm.edu/geneshot/

Genes (200):
A1CF ABCB11 ABCB4 ABCG8 ACIN1 ACOT12 ACOX2 ACSL1 ACSM2A ACSM2B ACSM5 ADAR ADH1A ADH1B ADH4 ADH6 AFM AGT AGXT AGXT2 AKR1C4 ALB ALDH4A1 AMBP ANG
ANGPTL3 AOX1 APCS APOA5 APOC1 APOC2 APOC3 APOC4-APOC2 APOF APOH ARG1 ARHGEF11 ASGR2 ATRN ATXN2L BAAT BHMT2 BLTP2 C1RL C1S C2 C3 C3P1 C4A C4B
C4BPA C6 C8A C8B C9 CERS2 CFB CFH CFHR2 CFHR3 CFHR4 CFHR5 CFI CMTR1 CNOT1 CP CPB2 CYP2A6 CYP2C18 CYP2C8 CYP2C9 CYP2D6 CYP2E1 CYP4A11 CYP4A22
CYP4F2 CYP8B1 DPYS EHHADH EPHX1 F11 F12 F13B F2 F5 F7 F9 FGA FGB FGG FGL1 FMO3 FMO5 FTCD G6PC1 GBP7 GCN1 GJB1 GLUD1 GLYAT
GLYCTK GNMT GYS2 H6PD HAO1 HAO2 HGD HGFAC HIRA HP HPD HPN HPR HPX HRG HSD17B6 ILRUN INHBC ISY1-RAB43 ITIH1 ITIH2 ITIH3 ITIH4 KDM5C KHNYN
KNG1 LPA MAPKAPK2 MAT1A MBL2 MLXIPL MOGS MST1 MTND4P20 NOP9 NR1H4 NR1I2 NUCB1 NUP153 ORM1 ORM2 OTC PAH PBX2 PC PCK1 PCK2 PCYT2 PI4K2B PICALM
PKLR PLG PLGLB2 PON1 POR PROC PRODH2 PRPF8 PRRC2A RBP5 RP4-608O15.3 RP5-966M1.6 SAA4 SEC16B SELENOP SEPHS2 SERPINA1 SERPINA4 SERPINC1 SERPIND1 SERPINF2 SHMT1 SLC22A1 SLC22A7 SLC25A47
SLC27A2 SLC28A1 SLC2A2 SLC38A3 SLC39A14 SLCO1B1 SMG5 SUPT6H TAT TDO2 TF TFR2 TMEM63B TMPRSS6 TMT1A TRIM25 UBR4 UGT1A4 UGT2B10 UGT2B4 UGT2B7 UPF1 UROC1 VTN ZDHHC5
